microRNA set: SMOC1
Species: Homo sapiens
Database: miEAA, NPInter precursor

microRNAs (1):
- hsa-mir-1260b
